# 42249

Organism: Homo sapiens
Source: miEAA, NPInter mature

microRNAs (2):
hsa-miR-423-5p, hsa-miR-20b-3p
